Organism: Homo sapiens
Source: miEAA, miRBase Seed family mature

microRNAs (1):
hsa-miR-584-5p

microRNA set: UAUGGUU
